Organism: Mus musculus
Source: Alliance of Genome Resources curated wild-type expression
Aspect: anatomical structure

Genes expressed here (79):
- Adamts5 (ADAM metallopeptidase with thrombospondin type 1 motif 5): (TS23, RNA in situ)
- Apom (apolipoprotein M): (TS23, RNA in situ)
- Aqp2 (aquaporin 2): (TS25, RNA in situ) PMID:19367412; (TS28, RNA in situ) PMID:19367412; 6 more
- Aqp3 (aquaporin 3): (TS28, RNA in situ) PMID:19367412; (TS25, RNA in situ) PMID:19367412
- Aqp4 (aquaporin 4): (TS28, RNA in situ) PMID:19367412; (TS25, RNA in situ) PMID:19367412
- Atp6v0a4 (ATPase, H+ transporting, lysosomal V0 subunit A4): (TS23, immunohistochemistry) PMID:16177003
- Atp6v1b1 (ATPase, H+ transporting, lysosomal V1 subunit B1): (TS27, RNA in situ) PMID:16177003
- Calb1 (calbindin 1): (TS22, immunohistochemistry); (TS23, immunohistochemistry); 1 more
- Capg (capping actin protein, gelsolin like): (TS23, RNA in situ); (TS23, RNA in situ) PMID:21386911
- Ccdc184 (coiled-coil domain containing 184): (TS23, RNA in situ) PMID:21386911; (TS23, RNA in situ)
- Cd24a (CD24a antigen): (TS23, RNA in situ)
- Cdh11 (cadherin 11): (TS23, RNA in situ)
- Cldn4 (claudin 4): (TS28, immunohistochemistry) PMID:18195351
- Cldn6 (claudin 6): (TS23, RNA in situ)
- Cldn8 (claudin 8): (TS23, RNA in situ)
- Clmn (calmin): (TS23, RNA in situ) PMID:21386911; (TS23, RNA in situ)
- Col18a1 (collagen, type XVIII, alpha 1): (TS23, RNA in situ)
- Col4a5 (collagen, type IV, alpha 5): (TS23, RNA in situ)
- Crym (crystallin, mu): (TS23, RNA in situ) PMID:21963425; (TS28, RNA in situ) PMID:21963425; 1 more
- Dspp (dentin sialophosphoprotein): (TS27, immunohistochemistry) PMID:16937369
- Eda2r (ectodysplasin A2 receptor): (TS28, immunohistochemistry) PMID:40650197
- Edaradd (EDAR associated via death domain): (TS23, RNA in situ)
- Egr1 (early growth response 1): (TS23, RNA in situ)
- Ehf (ets homologous factor): (TS23, RNA in situ)
- Elavl1 (ELAV like RNA binding protein 1): (TS23, RNA in situ)
- Emx2 (empty spiracles homeobox 2): (TS23, RNA in situ)
- Eral1 (Era like 12S mitochondrial rRNA chaperone 1): (TS23, RNA in situ)
- Foxa1 (forkhead box A1): (TS23, RNA in situ)
- Foxi1 (forkhead box I1): (TS23, RNA in situ) PMID:16177003; (TS23, RNA in situ); 1 more
- Fstl1 (follistatin-like 1): (TS25, immunohistochemistry) PMID:20861081
- Gsdmc (gasdermin C): (TS23, RNA in situ); (TS23, RNA in situ) PMID:19000842
- Gsdmc2 (gasdermin C2): (TS23, RNA in situ); (TS23, RNA in situ) PMID:19000842
- Gsdmc4 (gasdermin C4): (TS23, RNA in situ) PMID:21386911; (TS23, RNA in situ)
- Hnf1b (HNF1 homeobox B): (TS23, RNA in situ)
- Id1 (inhibitor of DNA binding 1, HLH protein): (TS23, RNA in situ)
- Id2 (inhibitor of DNA binding 2): (TS23, RNA in situ)
- Id3 (inhibitor of DNA binding 3): (TS23, RNA in situ)
- Ift88 (intraflagellar transport 88): (TS28, RNA in situ) PMID:8608416
- Krt8 (keratin 8): (TS22, immunohistochemistry); (TS24, immunohistochemistry); 1 more
- Lrp2 (low density lipoprotein receptor-related protein 2): (TS22, immunohistochemistry)
- Mfap4 (microfibrillar-associated protein 4): (TS23, RNA in situ)
- Mmp14 (matrix metallopeptidase 14 (membrane-inserted)): (TS25, immunohistochemistry) PMID:9648071; (TS27, RNA in situ) PMID:9648071; 2 more
- Mmp2 (matrix metallopeptidase 2): (TS27, immunohistochemistry) PMID:9648071; (TS25, immunohistochemistry) PMID:9648071
- Niban1 (niban apoptosis regulator 1): (TS23, RNA in situ) PMID:21386911; (TS23, RNA in situ)
- Nid2 (nidogen 2): (TS23, RNA in situ)
- Npnt (nephronectin): (TS23, RNA in situ)
- Pax8 (paired box 8): (TS23, RNA in situ)
- Pcdh9 (protocadherin 9): (TS28, immunohistochemistry) PMID:40650197
- Pkd1 (polycystin 1, transient receptor potential channel interacting): (TS28, knock-in reporter) PMID:11593033
- Ppp1r3c (protein phosphatase 1, regulatory subunit 3C): (TS23, RNA in situ); (TS23, RNA in situ) PMID:21386911
- Ptch1 (patched 1): (TS23, RNA in situ)
- Ptpn1 (protein tyrosine phosphatase, non-receptor type 1): (TS28, immunohistochemistry) PMID:11832424
- Rab17 (RAB17, member RAS oncogene family): (TS22, RNA in situ) PMID:10535319
- Rgs11 (regulator of G-protein signaling 11): (TS23, RNA in situ)
- Rnf186 (ring finger protein 186): (TS23, RNA in situ)
- Scnn1b (sodium channel, nonvoltage-gated 1 beta): (TS23, RNA in situ); (TS23, RNA in situ) PMID:21386911
- Sdk1 (sidekick cell adhesion molecule 1): (TS23, immunohistochemistry) PMID:15213259
- Sdk2 (sidekick cell adhesion molecule 2): (TS23, immunohistochemistry) PMID:15213259
- Shh (sonic hedgehog signaling molecule): (TS23, RNA in situ)
- Slc23a2 (solute carrier family 23 (nucleobase transporters), member 2): (TS27, immunohistochemistry) PMID:22990596
- Slc52a3 (solute carrier protein family 52, member 3): (TS23, RNA in situ)
- Slco4c1 (solute carrier organic anion transporter family, member 4C1): (TS23, RNA in situ)
- Spint2 (serine protease inhibitor, Kunitz type 2): (TS23, RNA in situ) PMID:17452023
- Spp1 (secreted phosphoprotein 1): (TS23, RNA in situ) PMID:18618131; (TS23, RNA in situ)
- Tes (testin LIM domain protein): (TS23, RNA in situ)
- Tesc (tescalcin): (TS23, RNA in situ) PMID:21386911; (TS23, RNA in situ)
- Tfap2b (transcription factor AP-2 beta): (TS23, RNA in situ)
- Timp2 (tissue inhibitor of metalloproteinase 2): (TS25, immunohistochemistry) PMID:9648071
- Tns1 (tensin 1): (TS28, immunohistochemistry) PMID:9087448
- Traf7 (TNF receptor-associated factor 7): (TS28, immunohistochemistry) PMID:40650197
- Ttc36 (tetratricopeptide repeat domain 36): (TS23, RNA in situ)
- Upk1b (uroplakin 1B): (TS23, RNA in situ) PMID:21386911
- Upk3a (uroplakin 3A): (TS23, RNA in situ) PMID:21386911; (TS23, RNA in situ)
- Vldlr (very low density lipoprotein receptor): (TS23, RNA in situ)
- Wfdc2 (WAP four-disulfide core domain 2): (TS23, RNA in situ)
- Wnt4 (WNT family member 4): (TS23, RNA in situ); (TS23, RNA in situ) PMID:18618131; 1 more
- Wnt7b (WNT family member 7B): (TS23, RNA in situ); (TS23, RNA in situ) PMID:17452023
- Wnt9b (WNT family member 9B): (TS27, RNA in situ) PMID:21963425; (TS28, RNA in situ) PMID:21963425; 2 more
- Ywhaq (tyrosine 3-monooxygenase/tryptophan 5-monooxygenase activation protein theta): (TS23, RNA in situ)

Further genes annotated to more specific terms (157):
AA986860, Aard, Abr, Acaa2, Acsl1, Actc1, Adamts1, Adgrg1, Adgrg6, Adh1, Aggf1, Aktip, Aldh1a3, Aldh7a1, Aldh9a1, Anpep, Anxa11, Ap1m2, App, Aqp1, Aqp6, Arhgap24, Atp1b1, Atp6v1e1, B4galt6,
Bsnd, Ca2, Calm2, Ccdc198, Ccnd1, Cd2ap, Cdh1, Cdk4, Cited2, Clcn5, Clcnkb, Clu, Csnk1a1, Ctnna1, Cttn, Cux2, Cycs, Dab2, Dld, Dlst, E2f1, Elk4, Eps8, Eps8l2, Extl3,
Fblim1, Fgfr2, Fhod1, Foxj2, Frk, Fxyd2, Gart, Gas5, Gata2, Gata3, Gclc, Gm2a, Gprc5c, Gpx6, Grik2, Gsr, Gss, Gstm2, Hhex, Hmgb1, Id4, Idh1, Igsf5, Ing4, Itga7,
Kank1, Kcnj1, Kcnk1, Klf3, Klhdc8a, Krt18, Krt23, Krt7, L1cam, Lama1, Lama5, Lamb1, Ldha, Lef1, Lig1, Lsr, Mal, Map3k7, Mboat1, Mdh2, Me3, Mgst1, Mif, Mta1, Muc20,
Ncoa1, Otub1, Pax2, Pde8b, Pdha1, Pla2g2f, Plagl2, Plekha1, Pole3, Pou3f3, Ppm1l, Prdx1, Preb, Prr5l, Prss8, Ptpn11, Rad18, Rbm47, Rcc1, Rela, Rhbg, Rnf146, Scnn1g, Sdhd, Sema3c,
Slc14a2, Slc16a7, Slc17a3, Slc19a1, Slc25a3, Slc35a3, Slc35b1, Slc3a1, Slc43a2, Slc8a1, Slc9a3, Slit2, Smarca5, Smarce1, Sorl1, Sort1, Sox4, Sox9, Stc1, Stx2, Tbc1d14, Tcf7l1, Tead2, Tfdp1, Tfe3,
Trp53, Uqcrh, Vav3, Vegfa, Wnk4, Zbtb7a, Zfp7

Structure: medullary collecting duct
Identifier: EMAPA:28061
Parent terms: part of renal medulla; part of ureteric trunk
Child terms with annotated genes: outer medullary collecting duct (162); inner medullary collecting duct (148)
